Organism: Xenopus laevis
Source: Alliance of Genome Resources disease annotations
Evidence codes: IEA electronic annotation

Associated genes (4):
- vegfa.L (vascular endothelial growth factor A L homeolog): marker via orthology, IEA based on VEGFA (Hsa)
- vegfa.S (vascular endothelial growth factor A S homeolog): marker via orthology, IEA based on VEGFA (Hsa)
- f2.L (coagulation factor II, thrombin L homeolog): marker via orthology, IEA based on F2 (Hsa)
- f2.S (coagulation factor II, thrombin S homeolog): marker via orthology, IEA based on F2 (Hsa)

Disease: bullous pemphigoid
A pemphigoid that is characterized by large blisters.
Identifier: DOID:8506
Synonyms: autoimmune bullous skin disease
Parent terms: is a pemphigoid
